Gene set: GOBP_SPERM_EGG_RECOGNITION
Species: Homo sapiens
Database: MSigDB 2026.2.Hs, GO biological process
Description: sperm-egg recognition
Exact source: GO:0035036

Members (35):
FREY1 PRSS55 CD9 ADAM32 SPACA6 PCSK4 ALDOA PAEP TMEM81 SPACA4 IZUMO1 TEX101 ZPBP2 ZP4 DCST1 ADAM2 IZUMO1R ZP2 UBAP2L VDAC2 SPPL2C SPAM1 FER1L5 PRSS37 SPESP1
DCST2 SPA17 ZP3 ZAN ASTL FETUB LY6K ADAM18 ZP1 ZPBP
